Gene list: USP46-AS1
Species: Homo sapiens
Database: Enrichr library lncHUB lncRNA Co-Expression
Set type: genes whose expression correlates most with the named gene across public RNA-seq samples
Resource: https://amp.pharm.mssm.edu/lnchub/

Genes (99):
AASDH ABRAXAS2 AFTPH ALG10 ANKRD17 AP1AR AP3M1 APOOL B3GALNT2 B3GALT9 CAPN7 CCDC121 CDC73 CFAP97 CHM CILK1 CLOCK CPNE3 CTBS DARS2 DBT DCAF17 DCLRE1A DDI2 DNAJC16
DTWD2 ERCC4 ERI2 FBXL4 FPGT G3BP2 GCFC2 GFM1 GSTCD GUF1 IDE IFT70A IFT70B KCTD18 KLHL27 L2HGDH LRRC58 LZIC MBLAC2 MBTPS2 MISFA MRPL19 MSH3 NAF1 NCOA2
NOA1 NT5C1B-RDH14 OSBP PIGM PIGN PIK3C2A PIK3R4 PLA2G12A PRKAR2A RALGAPB RMND5A SDAD1 SEC23IP SEC24B SFXN2 SH3BP4 SHLD2 SLAIN2 SLC30A6 SLC30A9 SLC39A9 SPATA31H1 SPTY2D1 SRP72 STAM2
STRN STX17 SWT1 TBCK THAP6 TIGD6 TMEM184C TRAPPC11 TRIP11 TRMT10A TRUB1 TSNAX-DISC1 UBE2K UBR3 UEVLD USO1 USP38 USP46 VWA8 YTHDF3 ZFAND4 ZFP91-CNTF ZNF619 ZXDA
